Organism: Homo sapiens
Source: miEAA, GO Annotations mature

microRNAs (1):
hsa-miR-142-5p

microRNA set: positive regulation of membrane permeability (GO:1905710)
